Disease: hereditary spherocytosis type 3
Species: Homo sapiens
Database: Alliance of Genome Resources disease annotations
Description: A hereditary spherocytosis that has material basis in an autosomal dominant mutation of the SPTA1 gene on chromosome 1q23.1.
Identifier: DOID:0110918
Synonyms: hereditary spherocytosis 3; HS3; SPH3; spherocytosis type 3; spherocytosis type 3, autosomal recessive
Parent terms: is a autosomal recessive disease; is a hereditary spherocytosis
Evidence codes: IAGP association of genotype and phenotype; IEA electronic annotation

Associated genes (1):
- SPTA1 (spectrin alpha, erythrocytic 1): implicated, IAGP | implicated via orthology, IEA based on Spta1 (Mmu)
